GO term: negative regulation of blood pressure
Species: Rattus norvegicus
Database: Gene Ontology annotations
Description: Any process in which the force of blood traveling through the circulatory system is decreased.
Identifier: GO:0045776
Synonyms: down regulation of blood pressure; down-regulation of blood pressure; downregulation of blood pressure
Parent terms: is a regulation of blood pressure
Child terms with annotated genes: negative regulation of systemic arterial blood pressure (36)
Aspect: biological process
Evidence codes: IBA biological aspect of ancestor; IDA direct assay; IEA electronic annotation; IMP mutant phenotype; ISO sequence orthology; ISS sequence or structural similarity

Genes annotated directly (36):
- Abat (4-aminobutyrate aminotransferase): involved in, IMP PMID:8336820
- Adipoq (adiponectin, C1Q and collagen domain containing): involved in, ISO
- Adm (adrenomedullin): involved in, ISO
- Adm2 (adrenomedullin 2): involved in, IMP PMID:14615490
- Adora1 (adenosine A1 receptor): involved in, IMP PMID:16690710
- Apln (apelin): involved in, IMP PMID:11359874
- Bdkrb1 (bradykinin receptor B1): involved in, IMP PMID:15253105; IMP PMID:16507603
- Bdkrb2 (bradykinin receptor B2): involved in, IMP PMID:16507603
- Calca (calcitonin-related polypeptide alpha): acts upstream of or within, ISO | involved in, IMP PMID:11230364
- Cnr1 (cannabinoid receptor 1): involved in, IMP PMID:19295473
- Ffar3 (free fatty acid receptor 3): involved in, ISS; ISO
- Gch1 (GTP cyclohydrolase 1): involved in, IMP PMID:12855421
- Gja5 (gap junction protein, alpha 5): involved in, IMP PMID:18046320
- Gnas (GNAS complex locus): involved in, IMP PMID:21895632
- Hba-a1 (hemoglobin alpha, adult chain 1): involved in, IDA PMID:15962106
- Hba-a2 (hemoglobin alpha, adult chain 2): involved in, IDA PMID:15962106
- Hrh3 (histamine receptor H3): involved in, IMP PMID:9050021
- Nos1 (nitric oxide synthase 1): involved in, IMP PMID:15331368; IBA
- Nos2 (nitric oxide synthase 2): involved in, IBA
- Nos3 (nitric oxide synthase 3): involved in, IBA
- Nppa (natriuretic peptide A): acts upstream of or within, ISO | involved in, IEA; ISO
- Npy (neuropeptide Y): involved in, IMP PMID:15699473
- Oprl1 (opioid related nociceptin receptor 1): involved in, IMP PMID:10651151
- Oxt (oxytocin/neurophysin I prepropeptide): involved in, IMP PMID:18562099
- Pik3r1 (phosphoinositide-3-kinase regulatory subunit 1): involved in, IMP PMID:19015400
- Pmch (pro-melanin-concentrating hormone): involved in, IDA PMID:17045349
- Ppara (peroxisome proliferator activated receptor alpha): involved in, IMP PMID:15967866
- Ptafr (platelet-activating factor receptor): involved in, IMP PMID:3019921; IMP PMID:9548392
- Rnls (renalase, FAD-dependent amine oxidase): involved in, IEA; ISO
- Rnpep (arginyl aminopeptidase): involved in, IMP PMID:3001599
- Scpep1 (serine carboxypeptidase 1): involved in, ISO
- Snx5 (sorting nexin 5): involved in, IMP PMID:23195037
- Ucn (urocortin): involved in, IDA PMID:15604589
- Uts2 (urotensin 2): involved in, IDA PMID:12217424; IDA PMID:16531985
- Uts2r (urotensin 2 receptor): involved in, IMP PMID:16531985
- Vegfc (vascular endothelial growth factor C): involved in, IMP PMID:19412173

Genes annotated directly: acts upstream of or within, ISO (6):
Abcc9, Drd2, Drd3, Drd5, Guca2b, Mkks

Further genes annotated to more specific terms (33):
- Adrb2 (adrenoceptor beta 2)
- Bbs4 (Bardet-Biedl syndrome 4)
- Agtr2 (angiotensin II receptor, type 2)
- Ahr (aryl hydrocarbon receptor)
- Adrb1 (adrenoceptor beta 1)
- Trpv1 (transient receptor potential cation channel, subfamily V, member 1)
- Cd36 (CD36 molecule)
- Gpr37l1 (G protein-coupled receptor 37-like 1)
- Cd36l1 (CD36 molecule like 1)
- Crh (corticotropin releasing hormone)
- Mas1 (MAS1 proto-oncogene, G protein-coupled receptor)
- Tac4 (tachykinin precursor 4)
- G6pd (glucose-6-phosphate dehydrogenase)
- Kl (Klotho)
- Kcnk6 (potassium two pore domain channel subfamily K member 6)
- Mrgprd (MAS related GPR family member D)
- LOC134486712 (platelet glycoprotein 4-like)
- Adra1d (adrenoceptor alpha 1D)
- Adrb3 (adrenoceptor beta 3)
- Kdr (kinase insert domain receptor)
- Tac1 (tachykinin, precursor 1)
- Sod2 (superoxide dismutase 2)
- Tnf (tumor necrosis factor)
- Ier3 (immediate early response 3)
- Prcp (prolylcarboxypeptidase)
- Agt (angiotensinogen)
- Smtn (smoothelin)
- Nedd4l (NEDD4 like E3 ubiquitin protein ligase)
- Arhgap42 (Rho GTPase activating protein 42)
- Ntsr1 (neurotensin receptor 1)
- Bmpr2 (bone morphogenetic protein receptor type 2)
- Nppb (natriuretic peptide B)
- Adra1a (adrenoceptor alpha 1A)
